peroxisome biogenesis disorder 1A
Xenopus tropicalis, Alliance of Genome Resources disease annotations

A Zellweger syndrome that has material basis in homozygous or compound heterozygous mutation in the PEX1 gene on chromosome 7q21.

Identifier: DOID:0080476
Synonyms: PBD1A; peroxisome biogenesis disorder 1A (Zellweger)
Parent terms: is a Zellweger syndrome
Evidence codes: IEA electronic annotation

Associated genes (1):
- pex1 (peroxisomal biogenesis factor 1): implicated via orthology, IEA based on PEX1 (Hsa)
